Disease: spermatogenic failure 37
Species: Xenopus tropicalis
Database: Alliance of Genome Resources disease annotations
Description: A spermatogenic failure characterized by multiple morphologic abnormalities of the flagella, asthenoteratozoospermia, and infertility that has material basis in homozygous or compound heterozygous mutation in the TTC21A gene on chromosome 3p22.2.
Identifier: DOID:0111927
Synonyms: SPGF37
Parent terms: is a autosomal recessive disease; is a spermatogenic failure
Evidence codes: IEA electronic annotation

Associated genes (1):
- ttc21a (tetratricopeptide repeat domain 21A): implicated via orthology, IEA based on TTC21A (Hsa)
